Organism: Rattus norvegicus
Source: miEAA, GO Annotations mature

microRNAs (1):
rno-miR-133a-3p

microRNA set: negative regulation of hydrogen peroxide-induced cell death (GO:1903206)
